# hypoxanthine oxidase activity

Organism: Rattus norvegicus
Source: Gene Ontology annotations
Aspect: molecular function
Evidence codes: ISO sequence orthology

Catalysis of the reaction: hypoxanthine + H2O + O2 = xanthine + H2O2.

Genes annotated directly (1):
- Xdh (xanthine dehydrogenase): enables, ISO

Identifier: GO:0070675
Parent terms: is a oxidoreductase activity, acting on CH or CH2 groups, oxygen as acceptor
